Organism: Mus musculus
Source: Alliance of Genome Resources curated wild-type expression
Aspect: anatomical structure

Genes expressed here (2):
- Cdh2 (cadherin 2): (TS23, RNA in situ) PMID:21267068
- Eif2b1 (eukaryotic translation initiation factor 2B, subunit alpha): (TS23, RNA in situ) PMID:21267068

Structure: T11 nucleus pulposus
Identifier: EMAPA:19521
Parent terms: is a nucleus pulposus; part of T11 intervertebral disc
